# formate metabolic process (GO:0015942)

Organism: Homo sapiens
Source: miEAA, GO Annotations indirect mature

microRNAs (32):
hsa-miR-24-3p, hsa-miR-6131, hsa-miR-615-3p, hsa-miR-4760-3p, hsa-miR-133a-5p, hsa-miR-4284, hsa-miR-29b-2-5p, hsa-miR-138-5p, hsa-miR-523-5p, hsa-miR-564, hsa-miR-519b-5p, hsa-miR-887-3p, hsa-miR-526a-5p, hsa-miR-522-5p, hsa-miR-518f-5p, hsa-miR-3622a-5p, hsa-miR-218-5p, hsa-miR-1-3p, hsa-miR-520c-5p, hsa-miR-518d-5p, hsa-miR-3145-5p, hsa-miR-4777-5p, hsa-miR-92a-1-5p, hsa-miR-519c-5p, hsa-miR-6509-3p,
hsa-miR-519a-5p, hsa-miR-26b-5p, hsa-miR-181a-2-3p, hsa-miR-484, hsa-miR-16-5p, hsa-miR-518e-5p, hsa-miR-508-5p
